Organism: Homo sapiens
Source: miEAA, miRPathDB WikiPathways mature

microRNAs (7):
- hsa-miR-126-3p
- hsa-miR-144-3p
- hsa-miR-145-5p
- hsa-miR-15b-5p
- hsa-miR-200c-3p
- hsa-miR-744-5p
- hsa-miR-99a-5p

microRNA set: Insulin signalling in human adipocytes (normal condition)
